Organism: Aspergillus nidulans FGSC A4
Source: Gene Ontology annotations
Aspect: molecular function
Evidence codes: IDA direct assay; IEA electronic annotation; IMP mutant phenotype

Genes annotated directly (2):
- erg9 (bifunctional farnesyl-diphosphate farnesyltransferase/squalene synthase): enables, IEA
- ANIA_05860 (hexose transporter mstE): enables, IDA PMID:16418173; IMP PMID:16418173

Further genes annotated to more specific terms (2):
- ANIA_06669 (glucose sensor mstC)
- ANIA_08737 (glucose transporter mstA)

GO term: D-glucose transmembrane transporter activity
Enables the transfer of the D-enantiomer of the hexose monosaccharide glucose from one side of a membrane to the other.
Identifier: GO:0055056
Parent terms: is a hexose transmembrane transporter activity
Child terms with annotated genes: D-glucose:proton symporter activity (2)
